alar plate midbrain region (part 1 of 2)
Danio rerio, Alliance of Genome Resources curated wild-type expression

Portion of tissue that is ventrolateral to the roof plate and part of the midbrain.

Identifier: ZFA:0001357
Parent terms: is a anatomical entity; is a portion of tissue; part of midbrain neural tube
Aspect: zebrafish anatomy

Genes expressed here (410):
- aacs: (Segmentation:20-25 somites, RNA in situ); (Pharyngula:Prim-5, RNA in situ); 1 more
- abce1: (Pharyngula:Prim-5, RNA in situ); (Segmentation:20-25 somites, RNA in situ); 1 more
- acer1 (alkaline ceramidase 1): (Pharyngula:Prim-5, RNA in situ); (Segmentation:26+ somites, RNA in situ); 1 more
- adi1: (Pharyngula:Prim-5, RNA in situ); (Segmentation:26+ somites, RNA in situ); 1 more
- adkb: (Pharyngula:Prim-5, RNA in situ); (Segmentation:26+ somites, RNA in situ); 1 more
- agrn: (Segmentation:14-19 somites, RNA in situ) PMID:18327763
- ahcy: (Segmentation:26+ somites, RNA in situ); (Segmentation:20-25 somites, RNA in situ); 1 more
- aif1l (allograft inflammatory factor 1 like): (Pharyngula:Prim-5, RNA in situ); (Segmentation:20-25 somites, RNA in situ); 1 more
- aifm1: (Segmentation:20-25 somites, RNA in situ); (Segmentation:26+ somites, RNA in situ); 1 more
- aimp2: (Segmentation:26+ somites, RNA in situ); (Pharyngula:Prim-5, RNA in situ); 1 more
- akap1b: (Segmentation:20-25 somites, RNA in situ); (Segmentation:26+ somites, RNA in situ); 1 more
- aldh18a1: (Segmentation:20-25 somites, RNA in situ); (Pharyngula:Prim-5, RNA in situ); 1 more
- aldh2.2: (Pharyngula:Prim-5, RNA in situ); (Segmentation:20-25 somites, RNA in situ); 1 more
- aldh4a1: (Pharyngula:Prim-5, RNA in situ); (Segmentation:26+ somites, RNA in situ); 1 more
- aldh6a1: (Segmentation:26+ somites, RNA in situ); (Segmentation:20-25 somites, RNA in situ); 1 more
- aldh7a1: (Pharyngula:Prim-5, RNA in situ); (Segmentation:26+ somites, RNA in situ); 1 more
- aldoaa: (Segmentation:20-25 somites, RNA in situ); (Segmentation:26+ somites, RNA in situ); 1 more
- aldob (aldolase, fructose-bisphosphate B): (Segmentation:26+ somites, RNA in situ); (Pharyngula:Prim-5, RNA in situ); 1 more
- alpl: (Segmentation:26+ somites, RNA in situ); (Pharyngula:Prim-5, RNA in situ); 1 more
- amt: (Segmentation:26+ somites, RNA in situ); (Segmentation:20-25 somites, RNA in situ); 1 more
- anp32b: (Segmentation:26+ somites, RNA in situ); (Pharyngula:Prim-5, RNA in situ); 1 more
- anxa11b: (Segmentation:26+ somites, RNA in situ); (Pharyngula:Prim-5, RNA in situ); 1 more
- arrb2b: (Segmentation:26+ somites, RNA in situ); (Pharyngula:Prim-5, RNA in situ); 1 more
- atad5a: (Pharyngula:Prim-5, RNA in situ); (Segmentation:26+ somites, RNA in situ); 1 more
- atic (5-aminoimidazole-4-carboxamide ribonucleotide formyltransferase/IMP cyclohydrolase): (Pharyngula:Prim-5, RNA in situ); (Segmentation:26+ somites, RNA in situ); 1 more
- atp1a1a.1: (Segmentation:20-25 somites, RNA in situ); (Segmentation:26+ somites, RNA in situ); 1 more
- atp1b1a (ATPase Na+/K+ transporting subunit beta 1a): (Pharyngula:Prim-5, RNA in situ); (Segmentation:26+ somites, RNA in situ); 1 more
- atp1b3a (ATPase Na+/K+ transporting subunit beta 3a): (Pharyngula:Prim-5, RNA in situ); (Segmentation:26+ somites, RNA in situ); 1 more
- atp2b1a (ATPase plasma membrane Ca2+ transporting 1a): (Segmentation:26+ somites, RNA in situ); (Pharyngula:Prim-5, RNA in situ); 1 more
- atp5f1d: (Pharyngula:Prim-5, RNA in situ); (Segmentation:20-25 somites, RNA in situ); 1 more
- atp5mc3b (ATP synthase membrane subunit c locus 3b): (Segmentation:26+ somites, RNA in situ); (Segmentation:20-25 somites, RNA in situ); 1 more
- atp5po: (Segmentation:26+ somites, RNA in situ); (Segmentation:20-25 somites, RNA in situ); 1 more
- barhl2: (Segmentation:20-25 somites, RNA in situ); (Segmentation:26+ somites, RNA in situ); 1 more
- bcas2: (Pharyngula:Prim-5, RNA in situ); (Segmentation:26+ somites, RNA in situ); 1 more
- bcat1: (Segmentation:20-25 somites, RNA in situ); (Pharyngula:Prim-5, RNA in situ); 1 more
- bgnb: (Pharyngula:Prim-5, RNA in situ); (Segmentation:26+ somites, RNA in situ); 1 more
- bmp1a: (Segmentation:14-19 somites, RNA in situ) PMID:16824737
- boc (BOC cell adhesion associated, oncogene regulated): (Pharyngula:Prim-5, RNA in situ); (Segmentation:20-25 somites, RNA in situ); 1 more
- bora: (Segmentation:20-25 somites, RNA in situ); (Pharyngula:Prim-5, RNA in situ); 1 more
- btbd6b: (Pharyngula:Prim-5, RNA in situ); (Segmentation:20-25 somites, RNA in situ); 1 more
- bysl: (Segmentation:20-25 somites, RNA in situ); (Pharyngula:Prim-5, RNA in situ); 1 more
- c1qbp: (Pharyngula:Prim-5, RNA in situ); (Segmentation:26+ somites, RNA in situ); 1 more
- cad: (Pharyngula:Prim-5, RNA in situ); (Segmentation:26+ somites, RNA in situ); 1 more
- cadm3 (cell adhesion molecule 3): (Segmentation:20-25 somites, RNA in situ); (Segmentation:26+ somites, RNA in situ); 1 more
- capslb: (Pharyngula:Prim-5, RNA in situ); (Segmentation:20-25 somites, RNA in situ); 1 more
- cbfa2t2: (Pharyngula:Prim-5, RNA in situ); (Segmentation:20-25 somites, RNA in situ); 1 more
- cbr1l: (Pharyngula:Prim-5, RNA in situ); (Segmentation:26+ somites, RNA in situ); 1 more
- cbsa: (Segmentation:26+ somites, RNA in situ); (Segmentation:20-25 somites, RNA in situ); 1 more
- ccna2: (Pharyngula:Prim-5, RNA in situ); (Segmentation:26+ somites, RNA in situ); 1 more
- cdca7a (cell division cycle associated 7a): (Segmentation:20-25 somites, RNA in situ); (Segmentation:26+ somites, RNA in situ); 1 more
- cdv3: (Segmentation:26+ somites, RNA in situ); (Pharyngula:Prim-5, RNA in situ); 1 more
- chac1: (Segmentation:20-25 somites, RNA in situ); (Segmentation:26+ somites, RNA in situ); 1 more
- chchd10: (Segmentation:26+ somites, RNA in situ); (Segmentation:20-25 somites, RNA in situ); 1 more
- chtf18: (Pharyngula:Prim-5, RNA in situ); (Segmentation:26+ somites, RNA in situ); 1 more
- cluha: (Segmentation:20-25 somites, RNA in situ); (Segmentation:26+ somites, RNA in situ); 1 more
- cmss1 (cms1 ribosomal small subunit homolog): (Pharyngula:Prim-5, RNA in situ); (Segmentation:26+ somites, RNA in situ); 1 more
- cnbpa: (Pharyngula:Prim-5, RNA in situ); (Segmentation:20-25 somites, RNA in situ); 1 more
- cnfn: (Segmentation:26+ somites, RNA in situ); (Segmentation:20-25 somites, RNA in situ); 1 more
- cnp: (Segmentation:26+ somites, RNA in situ); (Pharyngula:Prim-5, RNA in situ); 1 more
- col15a1b: (Segmentation:20-25 somites, RNA in situ); (Segmentation:26+ somites, RNA in situ); 1 more
- col18a1a: (Segmentation:26+ somites, RNA in situ); (Pharyngula:Prim-5, RNA in situ); 1 more
- col4a5: (Segmentation:20-25 somites, RNA in situ); (Pharyngula:Prim-5, RNA in situ); 1 more
- coro1ca: (Segmentation:20-25 somites, RNA in situ); (Pharyngula:Prim-5, RNA in situ); 1 more
- cox4i1: (Segmentation:20-25 somites, RNA in situ); (Segmentation:26+ somites, RNA in situ); 1 more
- cox5aa: (Segmentation:20-25 somites, RNA in situ); (Segmentation:26+ somites, RNA in situ); 1 more
- cox6a1: (Pharyngula:Prim-5, RNA in situ); (Segmentation:20-25 somites, RNA in situ); 1 more
- creld2: (Segmentation:26+ somites, RNA in situ); (Segmentation:20-25 somites, RNA in situ); 1 more
- ctnnb1: (Segmentation:14-19 somites, immunohistochemistry) PMID:19470582
- ctps1a: (Segmentation:20-25 somites, RNA in situ); (Pharyngula:Prim-5, RNA in situ); 1 more
- cxcr4b: (Segmentation:20-25 somites, RNA in situ); (Segmentation:26+ somites, RNA in situ); 1 more
- cyc1: (Segmentation:20-25 somites, RNA in situ); (Segmentation:26+ somites, RNA in situ); 1 more
- dap3: (Pharyngula:Prim-5, RNA in situ); (Segmentation:20-25 somites, RNA in situ); 1 more
- dbx1b: (Pharyngula:Prim-5, RNA in situ); (Segmentation:26+ somites, RNA in situ); 1 more
- ddx18: (Segmentation:26+ somites, RNA in situ); (Segmentation:20-25 somites, RNA in situ); 1 more
- ddx21: (Pharyngula:Prim-5, RNA in situ); (Segmentation:20-25 somites, RNA in situ); 1 more
- ddx27: (Segmentation:26+ somites, RNA in situ); (Pharyngula:Prim-5, RNA in situ); 1 more
- dhcr7: (Segmentation:26+ somites, RNA in situ); (Segmentation:20-25 somites, RNA in situ); 1 more
- dhfr: (Segmentation:20-25 somites, RNA in situ); (Segmentation:26+ somites, RNA in situ); 1 more
- dhtkd1: (Segmentation:20-25 somites, RNA in situ); (Pharyngula:Prim-5, RNA in situ); 1 more
- dlc: (Segmentation:20-25 somites, RNA in situ); (Segmentation:26+ somites, RNA in situ); 1 more
- dlst: (Segmentation:26+ somites, RNA in situ); (Segmentation:20-25 somites, RNA in situ); 1 more
- dnajb11: (Segmentation:26+ somites, RNA in situ); (Pharyngula:Prim-5, RNA in situ); 1 more
- dnmt1: (Segmentation:20-25 somites, RNA in situ); (Pharyngula:Prim-5, RNA in situ); 1 more
- dnmt3ba: (Segmentation:26+ somites, RNA in situ); (Segmentation:20-25 somites, RNA in situ); 1 more
- dnmt3bb.1: (Segmentation:10-13 somites, RNA in situ) PMID:24509247
- dnttip2: (Pharyngula:Prim-5, RNA in situ); (Segmentation:26+ somites, RNA in situ); 1 more
- dscc1: (Segmentation:26+ somites, RNA in situ); (Segmentation:20-25 somites, RNA in situ); 1 more
- dusp1: (Pharyngula:Prim-5, RNA in situ); (Segmentation:26+ somites, RNA in situ); 1 more
- dync2li1: (Segmentation:26+ somites, RNA in situ); (Segmentation:20-25 somites, RNA in situ); 1 more
- efna2a: (Pharyngula:Prim-5, RNA in situ); (Segmentation:26+ somites, RNA in situ); 1 more
- efna3b (ephrin A3b): (Segmentation:26+ somites, RNA in situ); (Segmentation:20-25 somites, RNA in situ); 1 more
- efna5a: (Segmentation:26+ somites, RNA in situ); (Segmentation:20-25 somites, RNA in situ); 1 more
- efnb1: (Segmentation:20-25 somites, RNA in situ); (Pharyngula:Prim-5, RNA in situ); 1 more
- eif3ja: (Segmentation:20-25 somites, RNA in situ); (Segmentation:26+ somites, RNA in situ); 1 more
- eif4a2: (Pharyngula:Prim-5, RNA in situ); (Segmentation:20-25 somites, RNA in situ); 1 more
- eif4ebp3l: (Segmentation:26+ somites, RNA in situ); (Pharyngula:Prim-5, RNA in situ); 1 more
- eif6: (Pharyngula:Prim-5, RNA in situ); (Segmentation:20-25 somites, RNA in situ); 1 more
- emx2: (Segmentation:26+ somites, RNA in situ); (Segmentation:20-25 somites, RNA in situ); 1 more
- ephb4b: (Pharyngula:Prim-5, RNA in situ); (Segmentation:26+ somites, RNA in situ); 1 more
- esrra: (Segmentation:20-25 somites, RNA in situ); (Pharyngula:Prim-5, RNA in situ); 1 more
- etfa (electron transfer flavoprotein subunit alpha): (Segmentation:20-25 somites, RNA in situ); (Segmentation:26+ somites, RNA in situ); 1 more
- etv5a: (Segmentation:20-25 somites, RNA in situ); (Pharyngula:Prim-5, RNA in situ); 1 more
- exosc4: (Pharyngula:Prim-5, RNA in situ); (Segmentation:26+ somites, RNA in situ); 1 more
- exosc8: (Pharyngula:Prim-5, RNA in situ); (Segmentation:26+ somites, RNA in situ); 1 more
- fabp7a: (Segmentation:20-25 somites, RNA in situ); (Pharyngula:Prim-5, RNA in situ); 1 more
- fads2: (Segmentation:26+ somites, RNA in situ); (Pharyngula:Prim-5, RNA in situ); 1 more
- farsb: (Pharyngula:Prim-5, RNA in situ); (Segmentation:26+ somites, RNA in situ); 1 more
- fbl: (Segmentation:26+ somites, RNA in situ); (Segmentation:20-25 somites, RNA in situ); 1 more
- fbxo5 (F-box protein 5): (Segmentation:20-25 somites, RNA in situ); (Pharyngula:Prim-5, RNA in situ); 1 more
- fbxo9: (Pharyngula:Prim-5, RNA in situ); (Segmentation:26+ somites, RNA in situ); 1 more
- fh: (Pharyngula:Prim-5, RNA in situ); (Segmentation:20-25 somites, RNA in situ); 1 more
- fkbp3: (Segmentation:20-25 somites, RNA in situ); (Pharyngula:Prim-5, RNA in situ); 1 more
- fpgs: (Pharyngula:Prim-5, RNA in situ); (Segmentation:26+ somites, RNA in situ); 1 more
- fsta: (Segmentation:20-25 somites, RNA in situ); (Pharyngula:Prim-5, RNA in situ); 1 more
- ftsj3: (Segmentation:20-25 somites, RNA in situ); (Pharyngula:Prim-5, RNA in situ); 1 more
- gap43: (Segmentation:20-25 somites, RNA in situ); (Segmentation:26+ somites, RNA in situ); 1 more
- gapdhs: (Pharyngula:Prim-5, RNA in situ); (Segmentation:20-25 somites, RNA in situ); 1 more
- gart: (Pharyngula:Prim-5, RNA in situ); (Segmentation:20-25 somites, RNA in situ); 1 more
- gatd3: (Segmentation:20-25 somites, RNA in situ); (Segmentation:26+ somites, RNA in situ); 1 more
- gcdha: (Segmentation:26+ somites, RNA in situ); (Segmentation:20-25 somites, RNA in situ); 1 more
- gclc: (Pharyngula:Prim-5, RNA in situ); (Segmentation:26+ somites, RNA in situ); 1 more
- gemin5: (Segmentation:26+ somites, RNA in situ); (Segmentation:20-25 somites, RNA in situ); 1 more
- gfap: (Segmentation:20-25 somites, RNA in situ); (Segmentation:26+ somites, RNA in situ); 1 more
- gins3: (Segmentation:26+ somites, RNA in situ); (Segmentation:20-25 somites, RNA in situ); 1 more
- gjc4b: (Segmentation:20-25 somites, RNA in situ); (Segmentation:26+ somites, RNA in situ); 1 more
- glo1: (Segmentation:26+ somites, RNA in situ); (Segmentation:20-25 somites, RNA in situ); 1 more
- gmnn: (Segmentation:20-25 somites, RNA in situ); (Pharyngula:Prim-5, RNA in situ); 1 more
- gmps: (Segmentation:20-25 somites, RNA in situ); (Segmentation:26+ somites, RNA in situ); 1 more
- got2b: (Segmentation:26+ somites, RNA in situ); (Segmentation:20-25 somites, RNA in situ); 1 more
- gpx4b: (Pharyngula:Prim-5, RNA in situ); (Segmentation:26+ somites, RNA in situ); 1 more
- grwd1: (Segmentation:20-25 somites, RNA in situ); (Segmentation:26+ somites, RNA in situ); 1 more
- gstm.1: (Segmentation:26+ somites, RNA in situ); (Pharyngula:Prim-5, RNA in situ); 1 more
- gtpbp1l: (Pharyngula:Prim-5, RNA in situ); (Segmentation:26+ somites, RNA in situ); 1 more
- hadhaa: (Pharyngula:Prim-5, RNA in situ); (Segmentation:20-25 somites, RNA in situ); 1 more
- hat1: (Pharyngula:Prim-5, RNA in situ); (Segmentation:20-25 somites, RNA in situ); 1 more
- hccsb: (Segmentation:20-25 somites, RNA in situ); (Pharyngula:Prim-5, RNA in situ); 1 more
- hdlbpa: (Segmentation:26+ somites, RNA in situ); (Segmentation:20-25 somites, RNA in situ); 1 more
- hells (helicase, lymphoid specific): (Pharyngula:Prim-5, RNA in situ); (Segmentation:20-25 somites, RNA in situ); 1 more
- hes1: (Segmentation:20-25 somites, RNA in situ) PMID:40228713; (Segmentation:20-25 somites, RNA in situ); 3 more
- hey2: (Pharyngula:Prim-5, RNA in situ); (Segmentation:20-25 somites, RNA in situ); 1 more
- hif1an: (Segmentation:26+ somites, RNA in situ); (Segmentation:20-25 somites, RNA in situ); 1 more
- hk2: (Segmentation:26+ somites, RNA in situ); (Pharyngula:Prim-5, RNA in situ); 1 more
- hm13: (Segmentation:20-25 somites, RNA in situ); (Segmentation:26+ somites, RNA in situ); 1 more
- hs6st1a: (Segmentation:26+ somites, RNA in situ); (Pharyngula:Prim-5, RNA in situ); 1 more
- hsd17b12a: (Pharyngula:Prim-5, RNA in situ); (Segmentation:26+ somites, RNA in situ); 1 more
- hspa5: (Pharyngula:Prim-5, RNA in situ); (Segmentation:26+ somites, RNA in situ); 1 more
- hspa9: (Segmentation:20-25 somites, RNA in situ); (Segmentation:26+ somites, RNA in situ); 1 more
- hspd1: (Pharyngula:Prim-5, RNA in situ); (Segmentation:20-25 somites, RNA in situ); 1 more
- hspe1: (Segmentation:26+ somites, RNA in situ); (Pharyngula:Prim-5, RNA in situ); 1 more
- idh3a: (Segmentation:26+ somites, RNA in situ); (Pharyngula:Prim-5, RNA in situ); 1 more
- idh3b: (Segmentation:20-25 somites, RNA in situ); (Pharyngula:Prim-5, RNA in situ); 1 more
- ifrd2 (interferon related developmental regulator 2): (Pharyngula:Prim-5, RNA in situ); (Segmentation:26+ somites, RNA in situ); 1 more
- im:5080974: (Pharyngula:Prim-5, RNA in situ); (Segmentation:26+ somites, RNA in situ); 1 more
- im:6901619: (Segmentation:26+ somites, RNA in situ); (Pharyngula:Prim-5, RNA in situ); 1 more
- im:6911381 (im:6911381): (Pharyngula:Prim-5, RNA in situ); (Segmentation:20-25 somites, RNA in situ); 1 more
- im:6912512: (Segmentation:20-25 somites, RNA in situ); (Pharyngula:Prim-5, RNA in situ); 1 more
- im:7142864: (Segmentation:20-25 somites, RNA in situ); (Pharyngula:Prim-5, RNA in situ); 1 more
- im:7153388: (Segmentation:20-25 somites, RNA in situ); (Pharyngula:Prim-5, RNA in situ); 1 more
- imp4: (Pharyngula:Prim-5, RNA in situ); (Segmentation:20-25 somites, RNA in situ); 1 more
- impdh2: (Pharyngula:Prim-5, RNA in situ); (Segmentation:20-25 somites, RNA in situ); 1 more
- ipo5: (Pharyngula:Prim-5, RNA in situ); (Segmentation:20-25 somites, RNA in situ); 1 more
- irf7: (Segmentation:20-25 somites, RNA in situ); (Pharyngula:Prim-5, RNA in situ); 1 more
- irx1a: (Segmentation:26+ somites, RNA in situ) PMID:15497138
- isl2b: (Pharyngula:Prim-5, RNA in situ); (Segmentation:20-25 somites, RNA in situ); 1 more
- ivd: (Segmentation:20-25 somites, RNA in situ); (Segmentation:26+ somites, RNA in situ); 1 more
- jmjd7: (Segmentation:26+ somites, RNA in situ); (Segmentation:20-25 somites, RNA in situ); 1 more
- kars1: (Segmentation:26+ somites, RNA in situ); (Segmentation:20-25 somites, RNA in situ); 1 more
- klf15: (Segmentation:26+ somites, RNA in situ); (Pharyngula:Prim-5, RNA in situ); 1 more
- ktn1: (Pharyngula:Prim-5, RNA in situ); (Segmentation:26+ somites, RNA in situ); 1 more
- lap3: (Pharyngula:Prim-5, RNA in situ); (Segmentation:20-25 somites, RNA in situ); 1 more
- lars1b: (Pharyngula:Prim-5, RNA in situ); (Segmentation:26+ somites, RNA in situ); 1 more
- ldhba: (Segmentation:26+ somites, RNA in situ); (Pharyngula:Prim-5, RNA in situ); 1 more
- llph: (Pharyngula:Prim-5, RNA in situ); (Segmentation:26+ somites, RNA in situ); 1 more
- lmbrd2a: (Segmentation:26+ somites, RNA in situ); (Pharyngula:Prim-5, RNA in situ); 1 more
- lpla: (Pharyngula:Prim-5, RNA in situ); (Segmentation:20-25 somites, RNA in situ); 1 more
- lrpprc: (Segmentation:20-25 somites, RNA in situ); (Segmentation:26+ somites, RNA in situ); 1 more
- mab21l1: (Segmentation:20-25 somites, RNA in situ); (Pharyngula:Prim-5, RNA in situ); 1 more
- mab21l2: (Segmentation:26+ somites, RNA in situ); (Segmentation:20-25 somites, RNA in situ); 1 more
- mcm3: (Segmentation:26+ somites, RNA in situ); (Pharyngula:Prim-5, RNA in situ); 1 more
- mcmbp: (Segmentation:20-25 somites, RNA in situ); (Segmentation:26+ somites, RNA in situ); 1 more
- mdh2: (Segmentation:20-25 somites, RNA in situ); (Segmentation:26+ somites, RNA in situ); 1 more
- meis1b: (Segmentation:20-25 somites, immunohistochemistry) PMID:20809932
- meis2a: (Segmentation:10-13 somites, RNA in situ) PMID:11684652
- mgst3a: (Segmentation:26+ somites, RNA in situ); (Segmentation:20-25 somites, RNA in situ); 1 more
- mibp2: (Segmentation:26+ somites, RNA in situ); (Segmentation:20-25 somites, RNA in situ); 1 more
- mid1ip1b: (Pharyngula:Prim-5, RNA in situ); (Segmentation:20-25 somites, RNA in situ); 1 more
- mix23: (Pharyngula:Prim-5, RNA in situ); (Segmentation:20-25 somites, RNA in situ); 1 more
- mpc2b: (Pharyngula:Prim-5, RNA in situ); (Segmentation:20-25 somites, RNA in situ); 1 more
- mre11a: (Pharyngula:Prim-5, RNA in situ); (Segmentation:20-25 somites, RNA in situ); 1 more
- mrpl12: (Pharyngula:Prim-5, RNA in situ); (Segmentation:26+ somites, RNA in situ); 1 more
- mrps16: (Pharyngula:Prim-5, RNA in situ); (Segmentation:26+ somites, RNA in situ); 1 more
- mrps35: (Segmentation:20-25 somites, RNA in situ); (Pharyngula:Prim-5, RNA in situ); 1 more
- msh2: (Pharyngula:Prim-5, RNA in situ); (Segmentation:20-25 somites, RNA in situ); 1 more
- msh6 (mutS homolog 6 (E. coli)): (Pharyngula:Prim-5, RNA in situ); (Segmentation:26+ somites, RNA in situ); 1 more
- msrb1a: (Segmentation:20-25 somites, RNA in situ); (Pharyngula:Prim-5, RNA in situ); 1 more
- msx1a: (Segmentation:20-25 somites, RNA in situ); (Pharyngula:Prim-5, RNA in situ); 1 more
- mt-atp8: (Pharyngula:Prim-5, RNA in situ); (Segmentation:26+ somites, RNA in situ); 1 more
- mt-nd2: (Segmentation:26+ somites, RNA in situ); (Pharyngula:Prim-5, RNA in situ); 1 more
- mthfd1b: (Pharyngula:Prim-5, RNA in situ); (Segmentation:26+ somites, RNA in situ); 1 more
- mtr: (Segmentation:20-25 somites, RNA in situ); (Pharyngula:Prim-5, RNA in situ); 1 more
- mtx1b: (Segmentation:20-25 somites, RNA in situ); (Segmentation:26+ somites, RNA in situ); 1 more
- mybbp1a: (Pharyngula:Prim-5, RNA in situ); (Segmentation:26+ somites, RNA in situ); 1 more
- myca: (Pharyngula:Prim-5, RNA in situ); (Segmentation:20-25 somites, RNA in situ); 1 more
- naa10 (N-alpha-acetyltransferase 10, NatA catalytic subuni): (Segmentation:26+ somites, RNA in situ); (Pharyngula:Prim-5, RNA in situ); 1 more
- nansa: (Pharyngula:Prim-5, RNA in situ); (Segmentation:20-25 somites, RNA in situ); 1 more
- nap1l1: (Pharyngula:Prim-5, RNA in situ); (Segmentation:26+ somites, RNA in situ); 1 more
